# CHiP ASH2L-23239880 (part 1 of 2)

Organism: Mus musculus
Source: Enrichr library ESCAPE
Set type: gene sets from embryonic stem cell studies: binding targets, perturbation responses, interactions and screen hits
Resource: http://www.maayanlab.net/ESCAPE/

Genes (3336):
Ebna1bp2, Tpd52, Mta2, Thoc5, Unc50, Scpep1, Hand1, 4632415L05Rik, Anapc16, Dynll2, Bach2, Hspb8, Pak1, Chodl, Zc3hc1, Arl1, C230035I16Rik, U2af1l4, Il22ra1, Tax1bp1, Mtcl1, Nop58, Rps13, Mmachc, Snrpf,
Aifm1, Itpripl1, Clip1, Cenatac, Cd2bp2, Thumpd3, Slc46a3, Slc25a19, Frs3, Adissp, Wipi1, Dscaml1, Maip1, Itgb3, Mief1, Pgap6, Eif4e3, Gbx2, Fzd8, Cdk13, Tpd52l1, Slc45a1, Pbdc1, Rfc2, Zfp462,
Smim8, Gsx2, Slc4a1, 4930471G03Rik, Zfp870, Cxxc5, Dusp6, Isl1, Ntaq1, Psmg4, Hap1, Elavl2, Spmap1, Proser2, Cggbp1, Tll1, Ly75, Mrrf, R3hcc1, Ttc1, Jarid2, Spaca7, Slc4a5, Uqcrq, Rpl37a,
Tal2, Tshz3, Zswim9, Snx14, Bud31, Mfn2, Mapkapk5, Mapkapk2, Igsf3, Sos1, Ddx18, Dlat, Rfk, Eea1, Rbmx2, Ms4a10, Bin3, Rbm4, Mcts2, Ccdc171, Krcc1, Cdk20, Ift56, Fbxo22, Rfc1,
Dlst, Apobec3, Pop5, Exosc2, Sun1, En1, Mdn1, Sfpq, Psmf1, Ino80d, Pus3, Rab10os, Sesn3, Cldn3, Gpihbp1, Nfib, Chmp7, Dmrt1, Armc1, Osgin2, Smarce1, Tpra1, Fbxo47, Cast, Coa4,
Dusp11, Nudt12, St3gal2, Impa1, Cd68, Aurkb, Uqcrb, Bche, Gm14410, Slc38a7, Tst, Ogt, Echs1, 3110021A11Rik, Trub2, Faim, Ints4, Rps15a, Pon1, Rtn1, E2f7, Ccdc57, Ptpn18, Glb1l, Pafah1b3,
Kif18b, 4933427D06Rik, Kirrel1, Ston1, 2810429I04Rik, Pik3r1, Ccs, Calca, Hpn, Ppm1a, Zfp704, Atf7, Gpr180, Plpbp, Pla1a, Map3k6, 4921536K21Rik, Lmbrd1, Atg7, Ccne1, Tafa4, Srsf1, Msrb2, Pakap, Ccdc150,
Zdhhc5, Ric8b, Hnrnpab, Sox4, Mical1, LTO1, Scrn2, Six5, Phtf1, Slc39a4, Sh2b1, Smg8, Klf12, Akr1d1, Rbm25, Btg3, Igfbp2, Mindy2, Ccnd1, Zfp472, Atp2b4, Trmt6, Ciao2b, Ube2i, Arl5c,
BC025920, Rnf157, Sema3e, Cmpk1, Gm15772, Heg1, Mtf1, Tm9sf1, Sirt6, Gins3, C87436, Itpk1, Cdr2, Slc12a7, Slc5a1, Magohb, Rc3h2, Arhgap11a, Prkci, Zfp638, LOC100034739, Slc6a1, Pdhb, Slc13a4, 6430562O15Rik,
Pyroxd1, Upp1, Cdc42bpb, Arf2, Tfap4, Fgfr1, Sulf1, Arl13b, Gmppb, Fgfbp3, Slu7, Cdkn3, Glt8d1, Hars1, Dnajc7, Mthfr, Ndufb6, Lax1, Dars1, Cdc23, Mrpl24, Med24, Rabgap1, Kpna2, Trappc5,
Ifna13, Ppp1r11, Hcfc1r1, Ubl5, Rnps1, Skap2, Cspp1, Fuca2, Nxt1, Sall1, Immt, Rtel1, Nxph1, Ccdc77, Paip2b, Psmc4, Fryl, Atp6v1f, C1ql2, Atp6v0a1, Ranbp9, Gpx8, Tmem260, Kif13a, Zfp935,
Rpl22, Dnajb9, Ggta1, Elmo1, Utrn, Wdr75, Selenbp1, Tiam2, Gabpb2, Trh, Arl4d, Arl6, Pltp, Cdo1, F11, Yy1, Rfx7, Insyn2b, Peg12, Atf4, Rpl11, Inhbb, Mrpl20, Brpf1, Mir15a, Fads6,
Cyb5a, Mmp14, Zfp317, Rab11fip4os1, Rpl24, Prkrip1, Pdzd4, Pgm3, Ufm1, Cog6, Dcps, Ccni, Nfe2l2, Rnf13, Cspg5, Prr5, Zfp239, Kif11, Dzank1, Ndufa5, Map7d1, Ttc32, Meg3, Limch1, Idnk,
Tjap1, Spaca3, Pxylp1, Ttf1, Wdr47, Brf2, Eif3a, Nme5, Slc13a5, Gm1968, Spdef, Slc25a23, Itgb5, Eif6, Cpped1, Bcam, Dimt1, Kif2c, Cfl1, AI429214, Ajap1, Rbm17, Vti1b, Snord65, Psma1,
Mrps30, Cpsf1, Morn1, Cdca5, Sec24c, Gnpda1, Brsk1, Ube2ql1, Creg2, Top3b, Usp48, Lmnb1, Arl2bp, Msantd4, Pemt, 2610306M01Rik, Cstf2t, Atp1b3, Dlgap4, Surf6, Sim1, Ube2s, Mapt, Lypla2, 2700099C18Rik,
Nlrp4f, Usp39, Mrpl57, 1500011B03Rik, Zfp942, Kcnj6, Otub2, Ftsj1, 5330413P13Rik, Esyt2, Ntf3, Sigirr, Bckdk, Foxn4, Tubb2b, Cd47, Aip, Cope, Kdm8, Zfp212, Zfp661, Neurod1, Nabp1, Foxp4, Usp46,
Sbf1, Stat1, Hexb, P4ha3, Rexo1, Tacc2, Myo18b, Gm4371, Rft1, Ahcy, Enox2, Rps12, Tsc1, Cldn14, Dag1, Hoxb13, Ets2, Pigb, Naaa, Trib1, Fzd7, Ubr3, Zscan10, Smad7, Bnip5,
Snrnp35, Lars2, Tardbp, Scnm1, Scaper, Nr4a2, Zfp788, Wdr77, Zfp473, Brwd1, Hunk, Zcchc3, Pcdhga2, Atp5po, Kank1, Nup54, Psrc1, Gins1, Exosc3, Cenpv, Plekhf2, Ubl3, Pop7, Minpp1, Mllt10,
Mphosph8, Ndufa12, Galnt7, Atad1, Pard6b, Ccdc146, Agps, Xylt1, Tmem11, Ccdc174, Melk, Tm2d1, Tnnt2, Slc35g1, Rgs9, Rspry1, Drd3, ORF61, Gemin4, Rars2, Dhrs7, Rmp24, Dhx30, Tmem170b, Tex9,
Akr1b1, Tfap2c, Lmna, Btbd19, Gan, Otx2, Cidea, Nhlrc3, Top2b, Yipf3, Lamc2, Tmem138, Mzf1, Gpr35, Prdm9, Gnl3, Otx2os1, Zfp37, Trp53rkb, Plekhg5, Mkrn3, Mcu, Rbm3, Rasgrp2, Zfp780b,
Actr5, Zfp607b, Tmem80, Atf6, Slc25a43, Inava, Snord58b, Cpeb3, Rttn, C9orf72, Hacd1, 1700108J01Rik, Ankrd34a, Pin4, Tsks, Ranbp6, Atg12, Hltf, Plekha2, Tshz2, Nopchap1, Rmi2, Zkscan5, Borcs5, Pqbp1,
Zfp324, Hs6st1, Rpf1, Pura, Mettl2, Agpat2, Atp6v0e, Pabpc6, Cabin1, Tmem100, Mrpl15, Srl, Osbpl1a, Nelfa, Abi3, Nvl, Zfp101, Ifnar2, Rbm39, Nfyc, Syn3, Epb41l2, A930018P22Rik, Elmod2, Mpi,
Scamp3, Atp5pd, Slc33a1, Rbmxl2, Il12a, Arhgef3, Chd1l, Pawr, Lrrc1, Pias3, Vps26c, Sec13, Zkscan8, Wdr31, Atg16l1, Tcf7l1, Mir684-1, Prkcd, Enoph1, Zfp148, Atp5mk, Ldaf1, Slc7a1, Rfx3, Fto,
Zfp329, 1700028K03Rik, H2-Q10, 5730409E04Rik, AI462493, Dpy19l1, Hps3, Rfc3, Txndc17, Arpc2, Clybl, 1700073E17Rik, Homer1, Gtf3a, Tpm3, Psma6, MLL2, Tars3, Tet2, Cox7b, Ndufs4, Scyl2, Atp10d, Ppt2, Ablim1,
Ehhadh, Fbxo15, Lrrc2, AI848100, Pptc7, Tbx3, Fignl1, Gart, Nelfcd, Trim25, Batf, OTTMUSG00000003825, Nek11, Tctn1, Nudt5, Scarna2, Sec22b, Ift70b, Fut9, F730043M19Rik, Cirsr, Tfap2a, Mt1, Elp1, Vcf2,
Mars1, Tacc3, Tbp, Hmgxb3, Ap4e1, Pycard, Tns1, Oat, Kctd3, Tenm4, Sec23b, Rreb1, Zfp825, Lmo2, Ttc29, Ergic1, Myl12b, Dnajc6, Rin2, Atp1b1, Cdc42ep3, Gfra1, Xpo1, Atg4d, Pno1, Ca4,
Samd12, Gabpb1, Rtca, Siah1b, Gpn1, Pde6a, Psmd3, Eif1ad, Sirt3, Zp3r, Slc6a8, Schip1, Atp1a1, Nmral1, Pym1, Tob1, Rack1, Ttn, Swap70, Rwdd2b, Aimp1, Rhot1, Exoc6b, Dipk2a, Zfp518a,
Capns1, Ttf2, Rab3gap2, Dst, Srsf3, G3bp2, Zfp11, Efcab7, Rbp1, Helb, Wdr5, Nars1, Dleu2, Tmem26, Nelfb, Acsl1, Yju2, Slc9b1, Zfp84, Slc12a6, Pbxip1, Mir124a-1, Ppm1h, Pax2, Dll3,
Ppip5k2, Snrpd3, Thap12, Zmat2, Pcnx2, Tmco1, Fbxo6, Rev3l, Gatc, She, Aopep, Aarsd1, Ap1m1, Bcas1, Pfdn1, Odaph, Mettl28, Zkscan6, Med25, Herc1, St14, Kif20b, Fmnl2, Ankrd33, Idi1,
Bcor, Katna1, Plpp1, Six6, B3gnt6, Trappc11, Mlec, Pten, Tep1, Tmem41b, Idh2, Rbms2, Trim72, Tmem47, Mob4, Fancl, Slc23a2, Tuba1b, Orc2, Dysf, 2700049A03Rik, Mrps22, BC013712, Bub1, Nsd1, Mettl16,
Rps26, Nanog, Flna, Smyd2, Tmem101, N4bp1, Rps6ka4, AU040829, Dhx16, Med18, Tmem205, Hus1, Fam199x, Msantd3, Cstpp1, Lck, Ccdc167, Cmtr1, Asah2, Ctnnd1, Cdt1, Gas6, Polr2e, Eva1b, Arhgef12,
B230217C12Rik, Lrp10, AI894139, Prkcz, Ppp2r5a, Rbm22, 1700108F19Rik, Serinc1, Ikbkg, Tmem87a, Dmac2, Layn, Zfp82, Zfp81, Adrb3, Lin28b, Cd86, 4930528A17Rik, Drc8, Mpzl3, Rfx5, Trio, Pak3, Lrp5, Cdkl4,
Edc4, Sdr39u1, Acp2, MIR469, Mthfd1l, Eef1a1, Sema4b, Smc4, Upf3b, Smarcad1, Rit2, Tubgcp6, Lrrtm3, Depdc1b, Atf7ip2, Zfp568, Popdc2, Rsl1d1, Pstpip1, Cdk7, Tex14, Tff3, Poln, Tead1, Zfp655,
Nbdy, Commd10, Prss22, Dnajc3, Tex2, Dido1, Ddx20, Ap3b1, Sipa1l3, Arhgap17, AA960436, Aar2, Cacul1, Mob1a, Nol4, Rab19, Ssbp3, Bambi, Hs3st3b1, Ipo11, Mok, Shisa3, Dnah6, Timm17a, Golga7b,
Commd1, Med8, Fam174b, Plxnd1, Crb2, Tnrc6a, Sertad2, Vps13d, Dusp19, Dph1, Cox18, Dicer1, Pgm1, Ppp2r3c, Gosr1, Zdhhc14, A130010J15Rik, Padi2, Slc71a2, Dlc1, Dact1, Cars2, Cfap44, Bcl2l1, Slc29a2,
Map4k4, Gfod1, Ss18l2, Rigi, Mavs, Peg13, 1700024G13Rik, Slc39a10, Slc4a8, Oxgr1, Nacc2, Mad2l2, Otx1, Xbp1, Adgrl2, Blcap, Slc6a5, Cdyl, Use1, Malsu1, Errfi1, Bag4, Rybp, Rnf32, Calm2,
Ssbp2, Fam81a, Gcnt1, Mdh1, Hycc2, Plac8, Tnfsf10, Nip7, Hspa13, Zcchc7, Ifna15, Kank4, Olfml2a, Arsg, Nom1, Cenpi, Ddhd2, 4732471J01Rik, Crnkl1, Zbtb49, Cpne5, Cdk6, Creb3l1, Grin2a, 1700011L22Rik,
H4c11, Accs, Slc30a9, Cdc37, Usp45, Rps27a, Cflar, Clmb, Ccdc6, Polr2j, Grhl3, Iqck, Wsb2, Prr12, Chst3, Ift122, Jam2, Gde1, Rab3gap1, Tmem126a, Eif5b, Ankrd55, Zbtb6, Cask, 1700003E16Rik,
Gclm, Ric8a, Pheta1, Tmub2, Cdc7, Nup42, Ing3, Ssr2, Angel1, Guk1, Pirt, Nsun2, Bard1, 1110038B12Rik, Plagl1, Tcp11l1, Mnat1, Ifitm2, Ly86, Slc4a3, Fam76a, Flnc, Srsf5, Dhcr7, Tpp2,
Bbc3, Sp8, Slc25a40, Ddx3x, Spdl1, Nkain4, Serpinf1, Zfp24, Ccdc85a, Sdc1, Endov, Ier2, Ppp4r3b, Mgmt, Zc3h12b, Sinhcaf, Inpp5a, Snx33, Ap3b2, Aplf, Tgm1, Nosip, Tex44, Pms1, Ndc1,
Ppid, Slc25a38, Nop53, Cadm1, Etnk1, Zfp740, Osr2, Sypl2, Cdip1, Plekhm3, Plpp3, Dpagt1, Eif1ax, Fan1, Mrps14, Tmem59, Chpt1, Kmt2e, Fetub, Efemp2, Mir23a, Adcy3, Cluh, Iah1, Txn2,
Ctif, Sfn, Trp73, Zfp41, Mos, Enc1, Wdr45, Wdr36, Nrdc, Chd9, Lbr, Tmem18, Mpv17l, Cftr, Eif1a, Pds5a, Dppa2, Cdkn2aip, Hoxb1, Rps15a-ps6, Slc35c1, Rps10, Zfp937, Bmp4, Gpr19,
Cyp4f15, Ccm2, Rnf44, Dbnl, Etv4, Hspa1b, Eva1c, Ephb2, Cacna1a, Hint3, Vamp4, Ptgfrn, Mre11a, Zfp28, Zfp790, Abracl, Ttll5, Skor1, Zfp335, Men1, Arhgef2, Ppp1r14b, Insm2, Clns1a, Mib2,
Pop1, Arsk, Eno1, Cdh6, Lao1, Rsu1, Srd5a3, Nkapl, Zfp599, Rassf10, St8sia1, Alkbh1, Cdh13, Chd1, Saxo6, Timm22, Rangap1, Csnk1g1, Ehd4, Saal1, Eaf1, Vmn2r-ps158, Elof1, Ezh1, Tsr3,
Mir183, Lztfl1, Rrp1, Plcg2, Wdr81, Flvcr2, Hoxa1, Foxh1, 41153, Rtraf, Ube4a, BC066028, Smtn, 5730522E02Rik, Pot1a, Zbed5-ps, Adsl, Cox10, Dnaaf6rt, Slc29a4, Rbm20, Nemf, Cuedc1, Mir1a-2, Ubap2,
Prorsd1, Zfp57, Zfp808, Tbcel, Mapk1, Bloc1s6, Lig3, Max, Utp23, 1700067P10Rik, Abcc10, Zbtb34, Casd1, Ippk, Gramd1b, Ncapg, Pold3, Slc7a7, Tma16, Pomp, Lgr4, Sod1, Eed, Itpr2, Tasor,
Lsg1, Def8, Ddx31, St8sia6, Fasn, Plcl2, Pipox, Arpc3, Tpd52l2, Napepld, Pnn, 2900052N01Rik, Pagr1a, Trim8, Dap3, Dlgap3, Zcchc9, Zfp658, Grik4, Cep57l1, Ccnl1, Armcx1, Rfx4, Stk11ip, 9530036O11Rik, Ppox,
Msra, Vwf, Gpt2, Riok3, Rpl39, Mir99ahg, Aaas, Tent5c, Mtfr2, Dap, 4930563E22Rik, Mettl1, Appl2, Bcar1, Ndufc2, Hsd17b11, Mta1, Ipo7, Prkd3, Gtpbp8, Mrps23, Kazn, Mcmbp, Sugt1, Exog,
Spata24, Plk4, Polb, Stim1, Taf7, Mrpl48, Snora65, Zbtb7c, Hrc, Shq1, Cyp7b1, Mrpl44, Snrpb2, Dipk1b, Rpl35a, Myl12a, Rbbp5, Pdcl3, Hmga2, Fbxo38, Dpp4, Lars1, Msx2, Acsf3, Sh3gl3,
Cdca7, Pou5f1, Zfp712, Igf2bp1, Usp15, Atp8b5, Sfswap, Wnt10a, Rpl10l, Phf2, Ssr4, Zfp60, Gjb3, Gm13889, Bpgm, Rps25, Dctn6, Mia2, Eif4b, Gclc, Mak16, Mrpl19, Vps35l, Cc2d1b, Pex13,
Ubac1, Fam32a, Macf1, Src, Pkd2l2, Gucy2e, Abcd4, Mir130a, 2010204K13Rik, Zfp414, Ddx24, Kdm5b, Derl3, Senp5, Zkscan14, Vmn1r1, Dcun1d3, Heatr1, Dgka, Dhx40, Zup1, Stk24, Mobp, Rps24, Epcam,
Exosc4, Clec16a, Gorab, Abhd2, C78339, Arl4c, C030034I22Rik, Qki, Zfp696, Crh, Uba1, Ssbp1, Capg, Rd3, Diaph1, Lrba, Qars1, Ctf1, Mir302b, Cd14, Scamp5, Atp5mf, Mettl21a, Golgb1, Cdc14b,
Epha4, Btd, Sdhd, Gle1, Gsta4, Frmd4b, Ints8, Cers6, Smim26, Faf1, Lrrc27, Tbce, Kank2, Ddx39b, Oit3, Or5v1b, Lpar1, BC003266, Fancg, Zfp827, Mdga1, Spata6l, Susd5, Ostf1, Calm1,
Angel2, Pmp22, Notch2, Plrg1, Polr3gl, Pla2g7, Cend1, Naa30, Stx8, Ubxn8, Mir9-2hg, Plcd3, Nfkbil1, Heatr5a, Ccdc25, Ercc6, 41167, Lmtk2, Ndufaf1, Cmtm6, A3galt2, Drg2, Actn4, Slc1a3, Dedd,
Cntrl, Pdgfrl, Phospho1, Adamts10, Ldhb, Nicn1, Magoh, Flcn, Meis2, 1700018B08Rik, Vcan, Mindy3, Panx1, Gm12191, Cabp1, Tyw2, Gcdh, Lmcd1, Acaca, Mfap1b, Adck2, Tspan31, Jam3, AI317395, Maml2,
Eif4e2, Crls1, Slc35h1, Cct4, Lpar6, Pdxk-ps, Adamts14, Papola, Zbtb1, Rbm26, Wee1, Ttll8, Urm1, Inmt, Efnb2, Kif9, Dhrs7b, 1810024B03Rik, Armc8, Atg14, Zfp248, 1700123O20Rik, Tns3, Snhg20, Pradc1,
Ranbp10, Rab4a, Alyref2, 4930581F22Rik, Slc15a1, Dab2ip, Tuba1a, Paqr3, Cse1l, Izumo1r, Smad3, Irag1, Isy1, Fcf1, Cdk5rap3, Psma2, Tfpt, Btn1a1, Naa25, Wdr89, Klf6, Dnttip2, Npepps, Arfrp1, Poli,
Hectd1, Nampt, Slc4a7, Fdx1, Cox7a2, Lrrn3, Atoh1, Mplkip, Mtrex, 1700001G17Rik, Rpl38, H2bc8, Dus3l, Agk, Zyg11b, Zfat, Zfp36, Gm815, Hsp90ab1, Med17, Tmem144, Glrx, Abtb3, Amotl2, Zfp7,
Rps17, Ccdc28a, Sp7, Vgll3, Ift46, Amacr, Slc60a2-ps1, Aldh1b1, Gadd45b, Scn3b, Edn1, Cox14, Mycn, Sgo2a, Shcbp1, Fermt2, Ndufv1, Camk1d, Ptpmt1, BC031181, Slmap, Hipk3, Cyb5b, Akip1, Fhod3,
Rab12, Scd2, Ddx1, 41161, Slc16a13, Sptlc2, Cep162, Nkx2-9, Msh3, Prkag1, Zfp287, Efcab14, Enah, Mir99b, Aqr, Rpl41, Fstl4, Kdm7a, Pde12, Cldn11, Wapl, Ifitm1, Lman2, Trim27, Plxnb3,
Tle1, Aimp2, Lrrc9, Cited1, Gfpt2, Ipo5, Pdzph1, Nprl3, Zmym5, Hsdl2, Uckl1, Gphn, Nol12, Pinx1, Rgp1, Socs5, Mier3, Nmnat3, Dpep2, Fktn, Ints1, Ilrun, Coxfa4, Thoc2l, 4933402J07Rik,
Slc25a17, Npepl1, Ccdc86, Sem1, Catsper3, Snx24, Lrrc34, Trpc6, Rmnd5a, Zfp322a, Il15, Itpkc, Cxadr, Gadd45a, Sacm1l, Sdhaf3, Adam23, Abl2, Mir129-1, C330024D21Rik, Smarcd1, Hexim1, Med6, Qsox1, Gm5617,
Srp14, Rbx1, Rnh1, Crcp, Eef1b2, Pef1, Cpsf2, Ciroz, Bcl2l11, Kcnj2, Jph4, Slc40a1, Gosr2, Chmp4c, Lsm5, Rbm45, Zdhhc7, Ddc, Zfp964, Slx1b, Tex19.1, Rab3il1, Zfp428, Tagln2, Ywhah,
Prtg, Tmem109, Pgap1, Gm14207, Mirlet7i, Adprh, Lats2, Acer2, Tti1, Ido1, Mettl14, Shc3, Tuba1c, Dph3, Tpt1, Prep, Liph, Fam120b, Armc10, Gemin6, Sbds, Ttc14, Erh, Ptpn21, Zkscan1,
Scgb1a1, Cwc22, Btf3, Tnfsf11, Zfp219, Ppwd1, Tmbim4, Csrp1, Tmtc3, Alg10, Ubxn10, Trap1, Ctcf, Ipp, Spdya, Hadh, Srgap3, Gfm2, Rwdd4a, Nuak1, Wdr5b, Ccar2, Taf8, Ttll12, Zscan2,
Zfp426, Fbxo30, Gm5820, Rpl6, Rprd1b, Rassf3, Cdk11b, Tmx1, Nrxn2, Psmc5, Pm20d1, Tspan4, Rps6ka2, Maco1, Tada1, Fam193a, Grpel2, Trcg1, Ncapd3, Irf2bp2, Fig4, Lrrn2, Acbd5, Tulp1, Cyrib,
Tcp11l2, Mir181c, Gnai2, Rps3a1, Taf1d, Stc2, Lrrc57, Slc46a2, Hdhd5, Osm, Cryl1, Rab2b, Cebpd, Fry, Zfp59, Rsph3a, Mrpl55, Duoxa1, Tmem33, Mpped2, Npr1, Brca2, Fanca, Psmc1, Eya3

Study: PMID:23239880
